myelin sheath adaxonal region
Sus scrofa, Gene Ontology annotations

The region of the myelin sheath nearest to the axon.

Identifier: GO:0035749
Parent terms: is a cellular anatomical structure; part of myelin sheath
Aspect: cellular component
Evidence codes: IEA electronic annotation

Genes annotated directly (3):
- MAG (myelin associated glycoprotein): located in, IEA
- STX4 (syntaxin 4): located in, IEA
- PALS1 (protein associated with LIN7 1, MAGUK p55 family member): located in, IEA
